Organism: Homo sapiens
Source: ChEA3 tissue library, other lower GI
Content: genes co-expressed with the factor in samples of this tissue

Co-expressed genes (300):
PIK3R2 CIC KHSRP LTBP3 MLLT1 FBRS PRRC2A AGRN RAVER1 MTA1 MEGF8 LTBP4 TNRC18 NFIX SETD1A LZTS2 EMILIN1 ATN1 TEAD3 H1-10 BCL9L ZNRF2P1 NCOR2 HCFC1 THRA
SDF4 ADGRA2 SETD1B SDC3 DGCR2 SEPTIN9 WIZ CSNK1G2 STRN4 CIZ1 DAB2IP ABCA2 ADGRL1 TCF3 SBF1 MYL9 SKI PLXNB2 BAHCC1 MTSS2 ZDHHC8 TTYH3 INTS1 PSKH1 SMTN
TM9SF4 BAG6 AC005014.5 PKD1 RAI1 FOXO6 ZNF865 CTB-50L17.10 SCAF1 PLPPR3 TRAF7 AMH DAGLA RNF44 NTN3 GLIS2 EVI5L NOP53 PIP5K1C GRINA LAMB2 DVL3 CTDSP1 GSK3A NECTIN1
GNG8 PLXNA1 DMPK CFL1P4 MGRN1 ATXN2L CALM3 RAB1C CLPTM1 UBA1 ZFAND3 SPEG CD99L2 AKT1 EFNB1 HNRNPUL1 ADAMTS7 FURIN MSNP1 FOXP4 SREBF2 SELENON IDUA FBRSL1 CHPF
GPR142 TUBB8P6 MLXIP CHERP KCNH2 GNAI2P1 PITX1 SF3A1 TBC1D9B PCNX3 LA16C-3G11.7 SRF ZFPM1 SCAP GRIK5 SHISA5 NTN1 SNRPGP8 ABL1 TMEM94 ANKRD63 MAP7D1 COL6A1 CNOT12 CARM1
NUTM2F PABPC1P10 DCHS1 SRCAP ARHGEF40 REPIN1 MBD6 RBM15B PTBP1 LLGL1 KDM6B CTB-60B18.23 RAPGEF1 RP11-481K9.4 ADGRB2 CHCHD3P1 ACTN1 SH3GL1 POM121 H6PD NOTCH1 BTBD17 RP11-77P16.1 GIT1 TP53I11
SSTR5 ULK1 IGLON5 DAG1 CEP170B NUCB1 STK11 DBN1 UBE2I BTBD2 DVL2 GIPC3 RP11-286H14.4 RP11-467N20.7 ZMIZ1 PFN1P11 RP11-350J20.9 CPSF1 WDTC1 CAVIN1 COL6A2 COL16A1 MEF2D LRP5 SCARF2
PFN1 HTRA3 C1QL1 LOXL1 SZRD1 TRIM28 HDAC5 GATAD2A NDST1 TRIM8 LCN9 PDK2 FASN CLCN7 RP11-350D17.3 RP11-355K23B.1 INPPL1 RP11-396C23.3 MICALL1 PRRC2B PHF2 ABHD17A EPHB4 RUSF1 TMEM250
TMEM238 ZBTB4 RXRA ZC3H7B NYAP1 WASF4P FBXL19 EPB41L1 CABIN1 PCSK1N RP11-958N24.1 LIMS2 MAZ FEV SAR1AP1 FOXF2 PBXIP1 DOCK6 PLEC HS6ST1P1 CLIC1P1 AEBP1 IRF2BP1 CLIP2 LRP3
PXN AGPAT1 ATP5MC2P1 CNOT3 TUBB4BP7 DYNLL1P3 GNAO1 HLA-DRB8 CSK SLC38A10 ZCCHC3 UPF1 AC009502.1 MAN2B1 PPP1R12C HNRNPA3P16 JPH2 DPP3P1 CASKIN1 SLC25A5P8 U2AF2 PRR13P4 DENND2B AHDC1 SHC1P1
RRBP1 SEC16A ZNF853 TOM1L2 EEF1A1P15 MARK2 MBOAT7 VSTM2L RP11-451J24.1 LGALS3BP ARHGEF17 FZD8 ZNF687 HNRNPA1P18 PLD3 PHRF1 CTA-714B7.4 CHD3 RP11-241F15.9 SF1 COL5A1 GRIN2D PPP6R1 PKMP2 RP11-815J4.5
NUMA1 IRF2BPL PPARD ATG2A ILK DAP PYY FZR1 FLT1P1 IP6K1 SDC4P RUSC2 RHBDF1P1 CTBP1 PRXL2B ELN BMP4 EIF4G1 RP11-615I2.3 SUPT6H CTD-2501O3.2 ZC3H4 TAOK2 SSXP10 ARHGEF18

Transcription factor: PRR12 (proline rich 12)
